ZNF559 human tf ARCHS4 coexpression
Homo sapiens, Enrichr library ARCHS4 TFs Coexp

Set type: genes whose expression correlates most with the named gene across public RNA-seq samples
Resource: http://amp.pharm.mssm.edu/archs4

Genes (299):
AASDHPPT, ABRAXAS1, AC004461.4, AC004980.9, AC022182.2, AC074338.4, AC156455.2, ACBD6, ACOXL, ACVR2A, ADD2, ADGRD2, ADGRL3, AFG1L, AGO1, AKR1B15, AL365202.1, ALG11, ANKRD10, ANKRD20A19P, ANKRD36B, AP006285.1, AP006285.2, AP4S1, APC,
ARL17B, ASB18, ASB3, ASB4, ASPA, B9D2, BEND3, BNIP3P9, C1orf167, C2orf81, C2orf92, C3orf70, C4orf36, CATSPERB, CCDC122, CCDC169, CCDC90B, CD200, CEP112, CEP89, CERS5, CFAP69, CFAP97D1, CFL1P1, CH17-64J14.4,
CNTNAP2, COX15, CSTPP1, CTC-281F24.3, CTD-2245F17.3, CTD-2547L16.3, CTD-2554C21.2, CXADR, CYCSP24, DAAM1, DCLRE1C, DELEC1, DIO2, DNAH10OS, DPYSL2, DYNAP, DZANK1, EFCAB3, EFCAB6, EIF3EP2, ELOVL6, EPHB1, EPM2AIP1, EPPIN, ETNK1,
EYA3, F2RL3, FAM221A, FAM228B, FASTKD3, FBXL2, FBXO48, FIGN, FLJ42102, FOXL2NB, FXYD6, GDAP1, GDF5-AS1, GDPD1, GET1, GGNBP1, GRM7, GS1-115G20.2, GSTA4, GSTO2, GYG2P1, HDAC2, HDAC8, HDAC9, HIBCH,
HMGCLL1, HNRNPA1L2, HNRNPH2, HTN3, HYKK, IFT88, IGFL2, IMPACT, INSL6, IQCK, ITGB8, KCNJ13, KCNV1, KDM6A, KIR3DX1, KLF8, KRABD4, L3MBTL1, LDHAL6A, LDHAL6CP, LINC02210, LINC02898, LLNLF-187D8.1, LMO3, LRRTM4,
LYSMD1, MAGI2, MARK1, MDM4, MEIG1, MLH1, MORF4L1, MPPED2, MRPS31P5, NBEA, NME6, NNT, NPAP1, NPFFR1, NSD3, OLA1P3, OR11A1, OR7D2, OTUD6A, PAAF1, PARP6, PATE4, PCDHA9, PCDHGA8, PDCD6IPP2,
PDE9A, PGAP1, PINLYP, PON2, POU5F2, PRPF38A, PSMG3, PTBP2, PTGR2, PTPRZ1, QRSL1, RANBP17, RBBP4, RNF152, RNFT2, RO60, RP1-76C18.1, RP11-123C21.2, RP11-1275J23.3, RP11-153M7.3, RP11-157L3.11, RP11-15G8.1, RP11-175G14.2, RP11-17M15.2, RP11-203I2.2,
RP11-20L24.1, RP11-23J9.7, RP11-307A17.2, RP11-33B1.1, RP11-386I23.1, RP11-428G5.7, RP11-453N18.1, RP11-455G16.1, RP11-460G11.2, RP11-515E23.1, RP11-638L3.4, RP11-646I6.3, RP11-648O15.1, RP11-680E19.1, RP11-687F6.4, RP11-749H20.3, RP11-74M13.4, RP11-762H8.2, RP11-864J10.2, RP11-9J18.1, RP5-1021I20.4, RP5-1163L11.2, RPGRIP1L, RPL9P32, RSPRY1,
RUNX1T1, SBNO1, SCRG1, SDHAF4, SEPTIN14, SGCE, SHPRH, SIGLEC8, SIN3A, SLC25A14, SLC30A2, SLC35G2, SLITRK2, SMARCAD1, SMIM7, SPATA6L, SRGAP3, SSBP2, STXBP4, SUGT1P1, SUMO2P3, TAF7L, TAS2R12P, TAS2R13, TBC1D32,
TBCCD1, TBCK, TEX9, TMEM213, TMEM25, TMPRSS11BNL, TMPRSS5, TOPORS, TPTE2P2, TRAPPC13, TRMT61B, TRMT9B, TRNAU1AP, TRO, TRPV3, TSEN2, TTC3, TUBA1A, TUT4, UBE2D4, UBXN2B, UGT2A1, UIMC1, VDAC3, VN1R83P,
WDR19, WSB1, WTAP, YWHAQP5, ZBTB2, ZDHHC15, ZFP14, ZNF160, ZNF177, ZNF22, ZNF253, ZNF286B, ZNF345, ZNF37A, ZNF382, ZNF397, ZNF431, ZNF440, ZNF471, ZNF480, ZNF486, ZNF506, ZNF546, ZNF562, ZNF568,
ZNF577, ZNF610, ZNF611, ZNF626, ZNF660, ZNF665, ZNF667, ZNF677, ZNF684, ZNF708, ZNF713, ZNF714, ZNF716, ZNF738, ZNF766, ZNF791, ZNF8, ZNF813, ZNF814, ZNF880, ZNF891, ZNHIT3, ZSCAN26, ZSCAN30
